USP37
Homo sapiens, miEAA, NPInter precursor

microRNAs (3):
hsa-mir-148a, hsa-mir-148b, hsa-mir-30c-1
